# spinal cord

Organism: Rattus norvegicus
Source: TISSUES (Jensen lab), knowledge channel; confidence from 1 to 5
Aspect: BrendaTissueOBO

The cord of nervous tissue that extends from the brain lengthwise along the back in the vertebral canal, gives off the pairs of spinal nerves, carries impulses to and from the brain, and serves as a center for initiating and coordinating many reflex acts.

Genes annotated directly: confidence 4, UniProtKB-RC (10):
- Robo1 (roundabout guidance receptor 1)
- Ap3m1 (adaptor related protein complex 3 subunit mu 1)
- Mapt (microtubule-associated protein tau)
- Isl2 (ISL LIM homeobox 2)
- Map1b (microtubule-associated protein 1B)
- Uts2 (urotensin 2)
- Sh2b2 (SH2B adaptor protein 2)
- Chat (choline O-acetyltransferase)
- Cntn2 (contactin 2)
- Fbxl16 (F-box and leucine-rich repeat protein 16)

Further genes annotated to more specific terms (23):
Abcg4 Acsl6 Akr1b1 Asic1 Asic4 Atp7a Eif3a Fgf13 Gpsm1 Gtf3a Hyou1 P2rx3 Pld1 Pld2 Pou2f1 Ptgds Scn10a Scn8a Scn9a Sgsm3 Tac1 Trpv1 Txn1

Identifier: BTO:0001279
Parent terms: part of central nervous system
Child terms with annotated genes: cerebrospinal fluid (1); glia (7); spinal ganglion (16); glial cell (7)
